Cell type: Endothelial cells, Multiple tissues
Species: Homo sapiens
Database: singleCellBase
Subtypes: Glomerular capollary endothelial cells
Papers: A pan-cancer blueprint of the heterogeneous tumor microenvironment revealed by single-cell profiling | Localization of Cell Receptor-Related Genes of SARS-CoV-2 in the Kidney through Single-Cell Transcriptome Analysis
Tissue: Multiple tissues

Markers, PMID 32561858 (7):
- ESM1 (endothelial cell specific molecule 1)
- FBLN5 (fibulin 5)
- GJA5 (gap junction protein alpha 5)
- HEVs
- NID2 (nidogen 2)
- PDPN (podoplanin)
- PROX1 (prospero homeobox 1)

Markers, PMID 32903321 (1):
- PLVAP (plasmalemma vesicle associated protein)

Markers, PMID 32903321 (1):
SERPINE2

Markers, PMID 32903321 (1):
EHD3
